Transcription factor: ZFP91 (ZFP91 zinc finger protein, atypical E3 ubiquitin ligase)
Species: Homo sapiens
Database: ChEA3 tissue library, lymphatic
Content: genes co-expressed with the factor in samples of this tissue

Co-expressed genes (300):
SYNCRIP, IPO8, USP7, DHX9, KPNB1, EIF3A, SET, CNOT6, IPO7, MTREX, TRIM44, TOP2B, MATR3, TOPBP1, BAZ1B, DDX21, UBXN7, TSLIG3B, MED1, FAM168B, LMNB1, SRP72, NAA30, CDV3, ZNF510,
WDR82, SUDS3, CKAP5, SFPQ, PDS5A, CUL4B, NSD2, RBM15B, SRP9P1, GDI2, STRN, ZNF367, DHFR, UBQLN1, WDR3, RPS10-NUDT3, OSBP, BTBD1, PURB, COPG2, AHCTF1, PRPF40A, PTAR1, RANBP6, TMEM248,
APPL1, EXOC5, GTF2A1, SUPT16H, PPP2R5E, MTPN, NPM1, KDM1A, USP25, SLK, DCAF16, ZNF354C, CHML, CAND1, ABCE1, FAM3C2P, PRP4K, VPS35, ANKIB1, YBX1, MEX3C, HDAC2, DNAJC14, CTCF, CBX1,
GOPC, ZNF24, MCM8, PTPN11, NUCKS1, ERBIN, PSIP1, STAG2, ATP11B, CAPRIN1, SERBP1, CDCA7L, STT3B, GXYLT1, VIRMA, GSPT1, GTF3C4, UBP1, THAP12, ZNF146, UBA2, LSM14B, GNB1, SECISBP2L, MOB1B,
MCMBP, UBE3A, TPR, ARFGEF1, KIDINS220, NEU3, RAD23B, EPRS1, FCF1, EIF4B, PPP3R1, TRIP12, GSK3B, PANK3, CD2AP, EIF4HP1, DLG1, CBX2, ICE1, PBRM1, RANBP2, AC084219.2, KTN1, FXR1, SCAF8,
ADNP, PTP4A2, LMNB2, SCRN1, SMARCC1, NONO, NOP9, CLSTN1, DHFR2, AFG3L2, MTDH, KIF5B, CCDC112, URI1, ECPAS, CHD8, NLN, AGPS, SMU1, INCENP, KDM3B, DDX50, SP3, MIB1, TNKS2,
ACTR2, SKIC3, PHF20L1, UBFD1, ATXN1L, HIRA, ZNF664, AGGF1, ZNF260, TFAM, DCAF17, VHL, XPOT, EEF2, ADNP2, FNBP1L, BICD2, NEDD1, FABP5P1, RPL7P9, LARS1, HAUS6, EFCAB14P1, SUZ12, IPO7P2,
NUDT21, WDR43, TEX10, RPL18AP3, ICE2, NRAS, SMAD4, AC079776.4, RNF169, YTHDC1, ANKRD17, FAM20B, DDX42, SPRING1, HDGF, HNRNPUL1, TOP1, ZC3H11A, CHD1, HEATR1, XXBAC-BPG181M17.5, KMT5B, ALYREF, YTHDC2, LMAN1,
BRD7, MORF4L1, KCTD20, RBM8B, ZDHHC5, KDM1B, PHF14, INTS2, DNAJC21, EIF4G2, CCND1, RP1-241P17.4, PRPF19, ZFP62, HNRNPA1P20, NUP133, MS4A8, DHX33, RP11-570P14.1, RPL14P1, RP4-613B23.5, MAP4K4, TRIP11, DBN1, RRP1B,
SENP6, ITPR2, ZNF148, CCZ1, GART, PRR11, EIF1P3, IKBKGP1, BCLAF1, TOMM70, SUMO2P3, ARHGAP19, RP11-305B6.1, ZHX1, RAD21, SUMO2P4, USP27X, BBS10, BOD1L1, CDC25A, IFIH1, PSME4, POLR1A, AP4E1, AC090498.1,
TBC1D23, RP11-181C21.4, FAM120A, TBC1D1, USP1, RBM27, HNRNPA3P3, RGS17, NUP205, KHSRP, NUDT4B, NUDT4P2, HNRNPH1, KHDRBS1, ZNF616, RPL7P23, PAQR3, FAR1, ANAPC1, MAP4K5, STAG1, EIF4A1P3, HNRNPA3P5, ABCD1P4, MGA,
ZFR, GNAI2, NOL11, STK32B, RP11-73M18.2, NPM1P24, FBXL3, KIF14, MRPL30, AC092106.2, RHOQP1, SUMO2P7, NSUN2, PRDM10, ARMCX5, C22orf46P, PPP4R3B, ZNF804A, SPDL1, ATPAF1, XRCC2, HNRNPA3, GALNT10, KRR1, SENP3
